Organism: Brugia malayi
Source: WormBase anatomy annotations

Genes expressed here (1):
- Bma-dpy-18.2 (Uncharacterized protein): WBPaper00005678

Structure: hypodermis
Epidermal layer.
Identifier: WBbt:0005733
Parent terms: is a Tissue; part of epithelial system
Child terms with annotated genes: anterior hypodermis (1); tail hypodermis (1); hypodermal cell (1)
